Gene set: PMC3573729-nl3042917 Si 005.xlsx-OWY Overlap With ANOVA-ORKIN POU5F1 POU5F1
Species: Homo sapiens
Database: Enrichr library Rummagene transcription factors
Study: PMC3573729
Set type: gene sets mined from supplementary tables of open-access papers
Resource: https://rummagene.com/

Genes (25):
ADPGK, ALAD, CAPN2, CDC42EP3, CST3, DAPK1, DUSP6, EVC, GRSF1, GRWD1, HNRNPDL, KCNRG, KDM8, KLHL20, MEIS1, MTHFD1, NANP, PHACTR1, RBKS, RPS20, SF3B1, TMEM144, VAMP1, WNT8A, WT1
